Organism: Homo sapiens
Source: GenCC gene-disease validity submissions

Genes (3):
- CASQ1 (calsequestrin 1): supportive (autosomal dominant, Orphanet) PMID:28895244 PMID:29039140
- ORAI1 (ORAI calcium release-activated calcium modulator 1): definitive (autosomal dominant, ClinGen) PMID:21790973 PMID:24591628; supportive (autosomal dominant, Orphanet) PMID:24591628; strong (autosomal dominant, PanelApp Australia) PMID:31448844
- STIM1 (stromal interaction molecule 1): definitive (autosomal dominant, ClinGen) PMID:16005298 PMID:17965774; supportive (autosomal dominant, Orphanet) PMID:23332920

Disease: tubular aggregate myopathy
Identifier: MONDO:0008051
